Organism: Homo sapiens
Source: Harmonizome dataset ENCODE Transcription Factor Targets (part 3 of 4)
Set type: transcription factor
Association: target gene-transcription factor associations by binding of transcription factor near transcription start site of gene
Measurement: transcription factor DNA-binding by ChIP-seq

Genes, continued:
LINC00426, KLRC3, EGR1, NCAPH2, NT5DC1, CELSR2, C5orf34, FABP5, CFAP210, RGL3, RPL13A, GNAT1, CROCCP3, MIR4469, DFFB, PDS5A, RNF187, MTOR, RSPH3, BOC, HIC1, LOC648987, DNAJB4, BZW1, PEG10,
STPG2, CHSY1, NUDT5, MYOD1, IL17RE, PRSS23, KLHL11, DDX52, DNAJC25-GNG10, PLXNA2, PAIP1, FTSJ1, IL1B, C16orf46, SLC31A1, CHD8, SNRPB, H4C5, H4C9, COL8A2, SEC63, CAMKK1, MED30, GABPB1, MRPL4,
SLC39A8, OTUD6B, AAMP, ARAP2, EIF3E, PGF, NALF1, FLJ36000, LRRC14, STX10, NQO1, PARP14, STAG3L4, SEC11A, STT3B, SLC25A20, DHX34, ABHD13, SPNS1, NCBP2, NUGGC, PRMT9, FKBPL, EIF3D, PSAP,
PROSER1, THOP1, NUP188, MED27, PLA2G4C, HAUS8, TMED9, PITX1, DNMT1, TLL1, ATOX1, PLAGL2, OTUD7B, RREB1, FAM120A2P, CCDC9B, PMPCA, ANKRD20A11P, GK, CDHR2, LOC100268168, EIF2S1, PAFAH1B3, FZD5, SLC34A2,
MIR106B, CCDC171, PARP10, BCAP29, SNAP29, CD59, ENAH, ATR, MAMLD1, GAPVD1, TCTN1, ARHGAP1, NPFF, GIMAP5, RRP9, SERTM1, ITGA1, NCKIPSD, SLC39A4, HOMER2, KATNB1, LOC100652768, LINC00526, MBTD1, RASA3,
DCUN1D2, MIR3917, PREB, HERPUD1, RARA, LDHB, CTTN, FAM78A, GLYCTK, PCNX3, TFF2, APOB, ACVR1, SLMAP, BUB1, PRKAA2, BRME1, PRPSAP2, CEP76, DEFB1, GDPD1, SNORD83A, DHX35, C1orf220, MIR4651,
AP2A1, GPBP1L1, SMARCD1, ANKMY2, CALM3, EML3, MIR3649, PCDHGC5, PGS1, FAAH, ADAP1, ETV3, ADCK5, PRR34, LINC00235, MUC12, SDCCAG8, ADCK1, CPPED1, FGF9, CADM2, RPL10, BRAP, DNPEP, H2BC12,
CFAP206, DHX57, IKBKE, ATL2, MIR4659B, CDK17, ASCC3, GGNBP2, FXR1, IRX2-DT, DNAJC9, SLC25A14, SARS2, MIR302D, PIM2, ANKS3, RNASEL, LITAF, FBXO44, ERCC3, SNORD30, AK3, CCDC42, UTP4, FKBP10,
SRSF3, RBBP9, PSMC4, NFYC, AHCYL2, GGA1, TMEM185A, RTN2, FOXA2, SCPEP1, TOGARAM1, H2BC9, NR1D2, CCPG1, TBC1D32, PDGFA, PRECSIT, FBXL12, PLS3, C1RL, GEN1, H2BC26, PRKAA1, PLEKHH2, CHKA,
APEX1, EIF2AK1, NUAK2, LTA4H, KAT2A, PRKCA, CPT1A, C4orf33, PLEKHH3, GSTO1, GRHL1, LRRFIP2, RAB34, EIF3B, RSF1, PEG3, LOC100128076, DSC2, TFAP2C, NDUFA13, ICAM1, CD70, ARPP19, PTBP3, HEG1,
SLC45A4, PTGDS, ADISSP, G6PD, MYORG, KHSRP, SMS, EXOSC2, NUBP2, ETV7, LOC344967, INAVA, GTF2H5, LINC03033, H3C8, CRADD, FEM1A, PTN, NUDT4, SH3GL1, GSK3A, SNHG8, BSN, MDH1B, MIR3128,
ASAP1, DYNC1LI2, MX1, MAK, ARL5B, ERVV-2, MUTYH, GABARAPL1, FBXO7, SOCS6, HGSNAT, GLA, LTV1, ZFTRAF1, PPP5C, RPGR, SLC40A1, ENKUR, NEK8, NXT1, RFTN1, SFXN5, LRRC49, PIGS, POLR3D,
SNORD50B, PCNX4, GEMIN4, SLC35E1, ERRFI1, DDA1, ADRM1, CHCT1, SETD5, AKAP8L, ABCF2, MIR29A, SF1, DYNLT1, ABHD17C, STK38L, HFE, MYCBPAP, FBXW12, SHC3, MGC45800, ACAD10, GAB2, SOX17, FBXO4,
GSTZ1, AFF4, FAABTP, PXDC1, MIAT, METTL8, TCERG1, PTK2B, FMC1, MIR3185, CCNI, LARP1B, NUDT9, PDRG1, MAMSTR, MIR4784, TESK2, ATF5, NOXA1, ARID2, SNAPC1, MIR150, GUSBP1, POMT2, EID2B,
REEP2, ISOC2, SMC4, FAAP100, RBMS1, SLC2A1, PLA2G12A, PRKRIP1, KIF20A, LGALS17A, SNAR-F, ABCD1, TAF1C, HIF1A-AS2, IL20RA, BBOF1, PLXNA3, PRXL2A, SLC2A6, SMAD2, MRPL10, INHBE, MAST4, FBF1, RXFP4,
MFN2, SLFN13, NHP2, ETF1, ACAP2, SREK1, CREG2, SPIN2B, STEEP1, KATNA1, MAPRE2, GLRX5, SNORA33, SLC7A2, SDHA, HINT2, OSCP1, PAIP2, PDE3A, SUDS3, ARL4A, RPL19, SLF2, GALNT2, MATCAP2,
S100A10, CBFB, PVALEF, SYT11, CYFIP2, C1R, NDST2, PCK2, ALKBH1, SETD2, LIG4, BEND6, SMUG1, ADGRV1, BMS1P4, SNORD72, GPR137C, ANKRD40CL, RFESD, CBLN1, FBXL3, PSME2, SMPD2, PMEL, RBAK-RBAKDN,
BRPF1, MANBAL, NECAP1, MRNIP, CAB39L, COA8, CAMK2N1, MCOLN2, SLC52A2, CAND2, ARID4B, C19orf12, SNRNP200, AIPL1, REX1BD, STARD4, CACFD1, PIGO, ARRDC4, LOC100129917, THEM6, PRKCI, DAPK3, S100A4, COL4A2,
GPAM, SNHG20, HSP90AB1, HNRNPC, CEMP1, EPHX2, ATG2A, ARHGAP44, ESPNP, LSP1, SLC25A51, EPC2, TJP2, OGFOD3, NFE2, MRPL15, PCDHGC3, FXYD3, CXCL12, GUCY1B1, EPPK1, GPT, LOC100499489, MAU2, GTF2IRD2B,
CENPK, GUCA2A, RAB11FIP2, INPP5D, NCR3LG1, FBXW5, HAPSTR1, DGCR8, GRB14, ENPP5, CYB561, TDRD7, POLG2, TEN1-CDK3, SGSM2, LAMP3, H3C6, MBTPS1, SCNM1, RGS10, HELLS, PPIF, ALG14, TERF2IP, ISCA1,
RAB21, GARIN5A, TEFM, KIFAP3, FGD6, AKR1A1, SLC68A1, MIR2277, CBLL1, NPHP4, HTR7, RNF113A, COL27A1, SNRPE, FOXO1, MTCH2, PPM1J, GINS4, FDX1, SP100, POLR3A, SDHD, PWP2, SNORD25, PDZRN3,
SPTAN1, ITPK1, ROPN1L, L3MBTL2, CLIP1, ARHGEF10L, CRTAP, RCBTB2, AMD1, RBPJL, GTF3C4, PSD3, APLF, NOP58, PCDH10, HYKK, OCEL1, MTO1, KHDC4, CD37, HARBI1, GHRH, HDAC7, POP1, ATP2A2,
CCDC92, OXSM, CA13, HMMR, SLPI, SF3B5, ME2, SNTG1, ING3, GPX8, SYT7, HTATSF1, LAMTOR3, TENT5A, AUH, FANCA, PDCD2, C3orf38, SNORD50A, SLC39A1, CTBP2, RFC2, CEBPE, PLIN3, DOCK5,
NANOS1, PCGF5, SAR1A, RNPC3, NPDC1, RPP30, COA4, OTULINL, PSAT1, RPS6KL1, PUS1, APOL2, BAIAP2, FAM216A, RUVBL1, COX19, KIF18B, SLC25A46, CNNM3, COL1A2, ACTR6, RPUSD2, PRKCG, TMEM268, RPL36A,
MIR3188, COX5B, MIR3656, CDKL3, RAB26, SMAGP, DNHD1, ADRB2, CBX1, IGFBPL1, CNKSR3, CNR1, PSENEN, SC5D, FGF18, SLC61A1, NGRN, HADH, ARHGEF28, RPS10-NUDT3, MRPL17, RPL7, H2BC13, LDAH, POLR2G,
SPTBN2, MTERF2, ALDH7A1, LINC00112, LINC01465, DCK, PELI1, PRELID3B, CCNO, C8orf44, CIZ1, SPART-AS1, PPP2R3B, SOX4, NTRK1, RPS27, PICK1, SAMD10, GOLGA7, PLAAT1, ARG2, SLC9A5, ATP5PD, FBXW2, CACTIN-AS1,
KBTBD6, LNPEP, SRRM4, DLX1, KICS2, CYB5B, ACBD5, CCDC9, MIPEP, ADAT1, CLCF1, DKK1, SIK3, RBM15, MAP10, SEMA4C, MIRLET7G, SSR4P1, POP7, BBS2, PERP, LY86, C11ORF48, TAF6, RHOC,
NPAS4, RBM24, POPDC3, SEZ6L2, SNRPF, NIN, PAXBP1, HAND2, MRPS9, MICAL2, LMO3, EPAS1, PROCA1, OTULIN, SNORA84, GABPA, FHOD3, MYL9, IL2RG, KCNJ6, EIF4H, OGDH, FLNA, DZIP1L, STRIP2,
TMEM109, RNPEPL1, MIR4710, SETDB1, SPHK2, MIR3652, CD99P1, HK2, CEP135, EPC1, SINHCAF, PSPC1, LRRK1, PLPBP, SARAF, LRIG2, FRYL, RUBCNL, ALKBH7, GJA1, MIR7-3, GET3, BDNF-AS, RAD50, GLT8D2,
FNDC3B, TBCCD1, ERVMER34-1, FZD3, RTN4IP1, TCEANC, CCDC78, CCT6B, RIPK2, ACP3, MIR4462, CA14, CAPN15, MRPL38, CLIC3, PHOSPHO2-KLHL23, RNGTT, KCTD13, STAT5B, FLJ33534, SMARCA1, MRPL12, LYSMD1, FLNB, DICER1-AS1,
REST, STARD10, EPB41L5, ATE1, GRIK4, MADD, MEF2A, GTF2B, ITGA3, NINJ1, RIOK1, BSDC1, RUMY2, SRGAP3, JMJD8, FZR1, NELFCD, TMEM175, TMED3, CHST11, EFNA4, FAM20B, COXFA4L2, PAQR8, FZD6,
PURA, SNIP1, STX3, RBM6, BBX, PABIR3, MTPN, SFSWAP, STAG2, BLOC1S5, EIF1AY, EFHD1, ACCS, STIM1, MIR378D2, RCAN2, LOC100505622, MRTO4, LINC03040, PIGP, DRC3, COL4A1, RIC8B, NKX2-6, FITM2,
NABP2, FJX1, MASP2, LBX2, PPAN-P2RY11, HES3, LENG1, CENPN, RMI2, ATXN7L3, ACTR3B, LGALSL, LPP, MIR3616, CEP97, C21orf91, MIR933, RBM28, KDM8, AP4M1, NAF1, TRIR, SRY, FUT7, FBXO9,
SPRR1B, NDUFS5, PHF23, ARSD, HTR5A, CYBA, SERPINI1, RPLP2, B3GNT2, CDC20B, FIBP, CST3, EPN2, DAAM1, HMGA1, FGD2, MIR4322, COX6B2, ALG13, ICOSLG, IRAK4, CMPK1, CNOT4, ATF1, APRT,
LINC02210, TAB1, CAMK1, DIABLO, SLC17A9, KLF2, NOL11, LPCAT3, GTF3C1, SLC16A10, ARL2-SNX15, PLOD3, RNASE7, SNORD104, ABCA15P, RASA2, ESRP1, THAP4, FZD8, CGN, FAM86FP, NRXN1, ST3GAL6, TMEM167B, PARM1,
FNDC8, PLCD1, NCAM1, CST9, JMJD7, GABPB1-IT1, SPEN, ATP1A1-AS1, AP3B2, CTNNAL1, ELOB, RAB11A, CBS, AFG2A, BSN-DT, LPA, CACNA1S, GABPB2, EXOC7, KBTBD8, GPRC5A, FAM133A, RPP38-DT, PHKG2, TBPL1,
CNPY4, IDH1, GNG12, ST6GALNAC4, NLRP10, FAHD1, DERL2, RAB4B-EGLN2, LOC284837, DUSP14, LINC00652, HNF1B, PGP, CDCA5, THAP5, B3GNT3, ACTMAP, CMTR1, R3HCC1, MYO19, PRKAB2, IL33, RNF103, PYCARD, PCSK9,
RBM12B, RIN2, FABP5P3, LOC100506469, SMARCD2, MEPCE, DENND5B, JDP2, RCN2, NRM, LARS1, FAM120C, GLS2, H3C2, RPS3, TMEM102, ATP6V0E2, LINC01600, HECTD4, PGBD4, HDAC2, HMGA2, KIF14, LOC100507373, SEC23A,
ARC, CCDC150, KIAA0513, CLCN5, BST2, MAGED2, FAM120B, CEP78, FPGT, ARHGAP19, BIRC2, CLECL1, KRTAP5-5, DYNLT2B, GJD3, BCAS1, GJB3, NOP16, DUSP22, RPS7, KCNK15, SLC25A16, CCDC159, DEXI, PIP5K1C,
GATAD2A, FPGS, FBXW4, SMIM15, ACER2, TMEM184C, HROB, PDLIM1, CLINT1, LDLRAD4, NSRP1, JADE2, SPRY3, ATP13A1, WHRN, ELP1, CCNE2, GABBR2, ABHD6, CLDN12, RPS14, NCDN, IDUA, EXD1, SIRAL2,
HSD3B7, TECPR2, POLR3B, TBC1D2B, CPS1, CAP1, LOC100506083, RAB6B, H4C16, CACYBP, PINX1, CCNB1, KIT, TCP11L2, SUV39H2, PHKB, MIR646HG, CTSC, SLC9A3-OT1, SVBP, SRD5A1, KLF12, RBM38, COMMD8, PMS2P1,
SMNDC1, ANP32E, RPL37, EPB41L4A, LOC645166, NIP7, NDUFC2, GPAA1, GNAQ, PPP1R3C, LEKR1, CLIP2, SNORA52, KDM5A, MIR3189, MED24, POFUT4, C1orf216, TAFA4, PSMD1, RPL41, PPIH, CSTPP1, IFT140, PLA2G15,
ADAMTS3, CCNC, SCLT1, DTD1, PDE5A, SAMD4B, HADHA, IDS, RAB11FIP5, PAXBP1-AS1, TMEM192, GRM4, CRYGN, F5, CTPS1, RNF32, SIX2, GATC, MIR194-2, CENPS, KCNH8, GORASP2, DYRK1B, BMAL1, IRGQ,
MAL2, CCL15, MARCKS, LHFPL2, POLE3, RHOD, LRP6, SNRPD1, SARNP, CAB39, CCDC57, DYNC2LI1, GEMIN8, SEC16A, TLCD2, TCP1, TMEM105, MRPL28, H2AC4, MT2A, LPGAT1, PIKFYVE, SHLD2, ACIN1, MOB3C,
TEP1, CAD, COX15, LYRM7, RABAC1, MIR4750, IMP4, TBC1D25, IQCN, SCAF11, MIR2861, CNOT2, PPM1B, SYCP2, MIR663B, EIF5A2, C1GALT1C1, PLP2, SNRNP70, CTDSP1, MSH4, GSAP, MCM5, COG5, LRCH4,
MED14, ANAPC1, MAP7D1, DEPDC1, OXTR, GNA14, RPL39, EXOSC6, COQ8B, DHRSX, DOK1, PARN, CKAP2, LOC400958, CCL25, SAPCD2, PBXIP1, DLEC1, CCDC71L, MRPL48, HDHD5-AS1, SLC18A1, GOLGA2, LDLRAD3, CSAD,
RAB9A, DCUN1D1, RBM45, NAIF1, PWWP2A, PNPT1, SNORA7A, RMI1, BYSL, INKA1, MIR155HG, STK4, RECK, SLC30A7, SARS1, TMEM208, ILK, SACK1A, SUMF1, ATP2A3, IQGAP1, ANKRD26, PET117, PBX4, SUN1,
PLEKHG3, ICAM3, CCDC120, IRX5, AQR, TIMCC, IL15, OR2L13, MAGOHB, TLN1, CENPV, MIR1913, RAD51, ITPRIPL2, TFPI2, TAFA3, RASSF3, MARCHF3, SCAF8, PKMYT1, NDE1, CLEC3B, NUPR1, PMPCB, PNO1,
EEIG1, SYT9, ADA, SNHG10, MIR301B, FNDC4, ELF5, NT5C1B, D2HGDH, SCN9A, APH1A, PRELID1, RGS2, TLCD5, AIF1L, IL17RD, MIR590, BCKDHA, MIR302A, GORAB, KLHL42, CTAGE1, TEX261, RIT1, IRS2,
MAGT1, EIF2AK4, JPT1, MMAB, PJA1, SMG5, DCBLD2, METTL22, PLPPR1, RBPJ, HOXA4, NKX3-1, KDM4A, KNOP1, EIF3K, TK2, PLK4, TDP1, DNM1, NPPA-AS1, FBXO34, ATF7IP2, SLC5A5, EDEM2, FOXP2,
CHIC2, FAM76B, AP1B1, SLC30A10, CKAP4, TBC1D4, POLI, FTCDNL1, RFXAP, ATAD1, FRG1BP, KLRC4, ATP5PO, ICE1, EP300, GCKR, HPD, RTF1, S100A16, OSBPL7, NCOR2, PHF7, EDEM3, ACAP3, SNORD87,
PBX3, RPS16, COA1, AKAP1, NEIL3, SLC16A3, BMAL2, ITPR1, IRS1, CATSPERD, SPSB3, EEF1G, PRMT3, CMC4, EPYC, BCAS4, AMER1, KRT19, DTNA, STX12, SCYL3, SNORA16A, B3GNT1, ECHDC2, FHIP2B,
TAF10, IFI16, LOC100499194, CFAP276, GPN1, PAPOLG, ABCC2, KBTBD3, SSR4, CD2BP2, PYROXD2, PCNT, HBQ1, LRRC8C, ALG2, RPS19, TRAPPC14, H2AC20, BAMBI, CDCA7, COLGALT2, ENTPD6, NUP42, TM2D2, MTX2,
ACAD11, LRBA, DNAAF6, SNORD100, BCRP2, LOC644554, AAK1, SNTB2, NBPF1, PTMS, PDLIM3, ATP6V0D1, BEND4, DPP4, MYCBP, RGS19, LOC283731, TMT1B, ROR1, APBA1, MOCS1, TM9SF2, RABEP2, NUP37, RPL6,
STAT2, PDE6D, MAPK1, DARS2, NDUFAF3, GATA4, BRMS1, LOC284023, DIS3, PSME3, EFCAB13, SNORD28, FKBP2, MIR636, ALKBH4, CREB3L2, HAUS7, FBXO3, PLD6, USF3, CCDC142, MRPL11, ACOT9, PLEKHM3, ACTRT3,
RHEB, RPP25, FGF1, CCT6A, BNIP1, PRUNE1, SIGMAR1, PIP4K2C, RUNDC3B, AASDH, INPP5F, HSDL1, CIRBP-AS1, DCTN4, METTL2A, SLC25A3, ACSS1, SMG7-AS1, BRWD1, ITPRIPL1, CHCHD4, CARD14, PPP6C, KMT5B, SLC35B4,
CASZ1, NDUFAF4, SERF2-C15ORF63, NDUFB1, SELENOF, DNAAF19, EIF2S2, KIF21A, CWC15, ADRA2B, DDX3X, AAR2, MTA2, KBTBD4, LSMEM1, ACLY, POLD2, CYB5R1, DENND5A, PGM1, TMEM120B, MAN2C1, MRPL44, GPX6, CMIP,
NEDD4, PURG, IQGAP3, TDRKH, CELF1, SLFN11, ARHGEF18, SNORA64, KRT8, LMCD1, SLC25A28, LOC730102, RC3H2, GPAT4, PRPF38A, NFKBIA, BCL11B, CTXN1, CIAO1, CEP85L, FGF8, PPARGC1B, MOGS, METTL17, TARS1,
PARL, QTRT1, SNORD111B, TADA2B, FDXACB1, ETAA1, EIF3A, CRY2, CDC42BPG, EIF3J, NDUFAF8, PGM3, PNPO, IRF2BP1, POGLUT3, ITGB1, LNP1, MIR4530, MPLKIP, GLCCI1, REXO4, DPH1, SANBR, LOC283194, ABRAXAS1,
SNRNP48, LIMCH1, OSBPL8, DCAF12, ANKRD34A, FANCG, S100A2, DNASE1, SMARCA4, ANKRD52, AJUBA, RPL3, AHCYL1, EPHX4, RPA1, SERPINH1, RNF224, RSL1D1, SRP9, HERC4, OSGEP, RYBP, NEK2, ROBO2, MRPL45,
RPS6KC1, PDK3, GMPPA, TMED1, SERINC3, PRR25, ATXN7L3B, RIMOC1, OTUB2, E4F1, MCOLN1, KLLN, PRX, MEX3B, SCARA3, JKAMP, ARHGAP19-SLIT1, DDX47, DPH3, PHOSPHO2, ENDOD1, SFTA1P, P2RY11, DNAH14, RANBP10,
VMA22, HIKESHI, ABCB4, EYA3, LEAP2, ERLEC1, MIR208A, MCCC1, MIR148A, RPP40, CREM, DNMT3A, STYX, G3BP2, STC2, CLXN, SMIM14, TARBP2, LILRB1, NOP53, DHX30, LYL1, MIR145, GXYLT2, RBL1,
MIR3143, GBE1, DEMA1, SPRY2, MCAM, SNRPD2, GALM, PHYKPL, PTPN12, KLHL26, RNF150, DPH5, TMEM165, PRKAG2, ATG12, COX7A2, KCNJ16, GTF2E1, PTPRN2, FCGRT, GNAI1, MDM2, SLC4A1AP, LAPTM4A, CXCL2,
BRF2, FGF19, GAP43, CHMP4A, TIRAP, CSNK1G1, NSUN4, PIK3R5, PFN2, HBP1, ADGRG5, CYP4V2, SMARCC1, MIR639, GLIPR2, ABCE1, NAPEPLD, C1GALT1, TIMP4, IFT122, RAPGEF3, CTSB, SNORA32, SAMD9, PPDPF,
HOXC6, PACRGL, RECQL, B4GALT1, CDC42, HYCC2, PMS1, RABIF, RIMKLB, RHOT2, SNORA17A, PTK2, TMEM170A, DYRK3, ATP11A, NR1H2, PABPC4L, C6orf120, RAD9B, RBCK1, LYPLA1, LEF1, E2F6, MED20, PIERCE1,
IRX2, CYTH3, LINGO4, BMP8B, DDAH2, INAFM1, SYCE2, SH2D7, CHRM1, CNTFR, N4BP2, TGFBR1, TSLIG3B, ENDOV, SRF, SPATA20, THSD1P1, COLEC11, MIR4665, LIN7B, RHOB, PPP2R5B, OAZ1, PRPF40B, ALS2,
RFX3, FLRT2, BRIX1, LCN2, EIF3I, MRPS30, FOS, DALRD3, DEPTOR, NUMA1, KMT5C, DCPS, LSM6, NUS1, C12orf43, ABCG4, FUS, GALNT13, BORCS6, EGFR, SLC26A2, TMEM250, FAM181B, POMK, ANXA7,
RTL10, CHERP, TMEM169, SNRPB2, FBXO36, MIR4482, MARK3, ALKBH5, MTIF3, ANAPC5, DNAAF3, LOC100506023, DPY19L3, HAUS4, AVPI1, PTH2, LETMD1, C19orf47, MIR3667HG, PPP2R2A, STX16-NPEPL1, KAZALD1, LOC100506548, HEXIM2, IL7,
MCTS2, ATXN7L1, ATG4A, CHEK2, MAFA, TCF25, COMMD3, CCDC88A, TIGD6, MIR1292, KLHL32, NFS1, COXFA4, RNF216P1, BACC1, SCFD1, ACKR3, PSMA7, OTOP2, TGOLN2, E2F4, ERAP2, GID4, MIR124-2, LOC100505478,
ARFIP1, E2F8, DRC10, VPS26C, PTPN18, SLC25A40, COL4A3, MIR1915HG, RPL35, SMAD4, ACOX1, SCUBE3, GAMT, KLF10, SETBP1, LIN7A, C6orf62, RBMS3, MIR4470, C1RL-AS1, FRAT1, PCBP1-AS1, CPSF1, ASTE1, SLC27A4,
DHODH, TMCC3, EXTL3, KLHL3, EHD4, LOC730101, SETDB2, RPGRIP1L, MORN2, CAPN11, LRRC8A, DCAF6, RBM14, AHCTF1, NADK2, MIR1539, CSTF2, SNX17, POP5, CCT3, KHNYN, GATAD2B, MIR33B, SP4, NMRAL2P,
OLA1, AGRN, PCSK1, CDC14B, OR56A3, FAM50B, CCNH, MSH3, MIR1281, LINC00242, EDN1, RNF170, AHI1-DT, PIAS4, SYPL1, MIR215, ATF6B, BOD1L1, CAAP1, EPDR1, LRP1, C12orf60, HMGN5, DHX33, KCTD8,
SEC22B, DGCR6, GCH1, SPG11, NUDT19, ID1, STRA13, INTS5, FARS2, MSMO1, SNORA80B, DONSON, DGKH, KCTD18, IRF3, SNU13, RBX1, TCOF1, CD276, RHOA, DUSP16, SPATA2, SPAG9, SESN2, TACO1,
SNAPC4, NDUFV3, SRRM3, PRPF38B, KLHL14, CDC23, RNF26, DPY19L1, SS18L1, NLK, CNKSR1, TBC1D7, H2BC21, DVL2, FLII, MICU1, GDE1, GUCY2EP, FN3KRP, CNIH4, BCL9L, ERH, RYR3, REEP6, PPP1R3B,
GPHRA, CCDC12, COPG1, EIF4EBP2, BLVRB, SLC67A1-AS, POLA1, SERPINB1, PXMP4, CEBPA, CHORDC1, MYCBP2, ENOX2, LCN8, PNMA1, PIGY, CCND2, RAB27B, CEP131, FNDC11, STMN3, KIFC2, MIR365A, DPM3, BBS7,
OPN3, SLBP, SNORD45A, PLEC, HOXC10, H19, TIMM22, PFKFB4, MIR3199-2, SH3TC1, ANXA5, FTL, PI4K2A, PIM1, KCNQ4, ZNF22-AS1, KLF16, APOLD1, LOC285074, TEAD4, LEMD2, PEDS1-UBE2V1, SAE1, MIR564, REL,
SIK1, EMP1, RAB22A, SNORD15A, OLMALINC, MAP7, TIGD3, LRGUK, KIF27, LRP12, PFKFB2, NRIP1, IRAG1-AS1, DOLK, PCYT1A, MR1, ACE, FIP1L1, POLM, MPG, GFOD2, PPM1F, SDHAF2, KIF5B, RRAGB,
SERP1, PSMB10, SOCS3, SNORA62, GLTPD2, MSN, MYO6, PLBD2, FRS2, COL12A1, FKBP1A, SUPT4H1, GUCY2C, PARK7, SLC25A45, PER3, RAD17, ASCC1, CCN3, RBM26-AS1, STN1, NT5C1B-RDH14, LRRC8D, MIR4439, GLIPR1,
DLX4, CLDN3, GLUL, CHN2, FBXO22, LANCL2, CYP4X1, CRBN, MON1B, MYSM1, CANX, NUSAP1, PAICS, MIR3609, MINDY2, PPP1CC, CCDC15, IFRD2, LMNA, MIR1915, KLHDC2, SERPINB6, STEAP2, LYAR, PIK3R3,
NATD1, C1QL1, IL20RB, MTMR8, KLHDC4, DAGLA, PSMA3, IKZF3, INO80C, RPP14, CYP26B1, EIF4A3, SERTAD3, IVL, DVL1, SPOCD1, SMAD6, MYO18A, RTL8B, MIR2116, STARD9, TMEM150A, MIR4647, FLT3LG, LOC100270804,
LRRC47, AEBP2, SWSAP1, SDHAF3, PHC1, DNAJC5B, GALC, DOK2, CROT, SPTLC2, BCL2L12, SSBP2, DCTN5, RNF217-AS1, CAPN5, DNAJC17, AHCY, CNTD1, RHAG, GM2A, PPP3CB, HECTD2, AURKB, MAPKAPK5-AS1, CD40,
SENP3, C4orf36, COPZ2, RASA1, PEX14, SLIRP, GCC1, SLC25A4, GCNT2, PEX12, CD55, RARG, ANKRD13B, DNAJC18, C2orf72, DYNC2H1, FANCM, MSL2, RBIS, PODNL1, ABI2, BAG1, RPS6, GPC6, SNORA78,
ANKRD10, SERBP1, RPS4X, IDH3B, GSE1, ROMO1, STEAP1B, TCTA, DCAF4, TMEM135, CNPY1, H1-10, SRP14, PPP4R3A, FLJ22184, LDHAL6A, CKB, ABCA7, KLF4, ASS1, LOC643339, MIR4648, HMGN1, SPI1, BRINP3,
H2BC7, RBM8A, ST20, LAMP2, LMAN2, PGM2L1, LOC100272217, SYF2, RNF11, SH2D5, LIAT1, KIAA1614, C3orf52, SUPT6H, GLIS2, CHPF, TBX20, DEAF1, HPS1, IER5, MIR3939, MED31, CTDSPL, TAX1BP1, TCEANC2,
AK2, ATP5F1B, C9orf72, PMEPA1, AIDA, PEMT, SNAPIN, DCLRE1A, IFT88, OXSR1, SLCO3A1, GANC, MRPL36, TAMM41, MEST, KAT7, FMO5, SH3BGRL3, ALOXE3, CAPN2, POC5, IL18, PODXL, MFSD6, DDHD2,
EXOSC1, FOXK2, DDX54, EXO1, B3GALNT1, EGR4, MNMIP1, KRT36, PLCD3, CFD, TADA3, GPD2, FBXL8, PDCD5, LUC7L, CTSK, HUNK, LINC00479, ADCY6, SLC22A5, SNORD18C, ELL, RAB33A, SCO2, MAN1A2,
P4HA2, MTFR2, CPEB3, CAV3, CEP120, SSR3, RRP7BP, TET2, MTF2, ANKRD33B, ARMC1, MTUS1, ATP6V0A1, TMEM120A, GSR, SUGCT, MAP1LC3B, SYNJ1, ELOF1, FASTKD5, CRIPT, CAPN1, HPN, DDX23, MIR3651,
PRSS41, ST7-AS1, MRRF, G0S2, RAP2B, FXR2, BRI3, P4HB, RNF24, KYAT3, C10orf88, LRRC59, NEDD1, ODAD2, RAMAC, TMEM18, PTGES3, NEDD4L, PLA2G7, MDFIC, RPAP3, PINK1, PRELID2, C20orf204, RPRD1A,
TMEM94, LOC100131564, SH2B2, RPL21, SRRD, SMC1A, ARK2C, ODAD1, PRDX4, ERLN, SLC22A3, ECI1, FBXO46, HSBP1L1, OSTF1, ADD1, ENTREP3, KCNJ2, SLC15A3, ERCC8, INTS11, RPL35A, ARVCF, OXCT1, RPS6KA5,
AMPD2, RND1, KXD1, RCOR3, AKT1, NFYB, CNOT6L, RNF168, C3orf62, MICU2, GGPS1, PRELID3A, SF3A3, NFE2L1, MIR766, RPL29P2, MCCC2, PTP4A2, FRAT2, CBLN3, ARB2A, FAM89A, LOC440600, MAPK3, ANTXR1,
NTSR2, FECH, SLC5A6, GYG1, NR4A3, AKAP13, CLPB, MIR3148, SNX29, ROGDI, MED29, PCSK2, TIFA, MDGA1, RAB37, CHM, COX5A, FGFR3, CLCC1, RNF167, SERPINC1, KREMEN1, MSRA, MTNAP1, BTAF1,
EIF2S3, SNORD83B, MINK1, SENP7, MON2, GAREM2, GLB1L3, MIR4687, FRS3, EPM2A, TMCC2, FOXA3, MIR4645, CEP170B, SRP68, NDUFB6, FUBP1, LETM1, NIT2, TM9SF1, PLS1, GABARAPL2, SSC4D, CORO2A, CXCL3,
LENG9, MACROH2A1, TBC1D2, IYD, RTN4RL1, KCNN2, MTNR1A, MIR26B, GPS1, KCNE2, RALBP1, POMGNT2, ACTR10, FANCI, TMEM184A, BAG5, SLC2A10, FOXF2, NBL1, C18orf63, AP1G2, MIR143, DKFZP434J0226, CERT1, LOC100506207,
ATAD5, RFC1, TM9SF4, SLC27A2, COL4A4, SESN3, SLC75A1, RFX7, PHAF1, ING4, ACSS2, MAPKBP1, MKS1, FSD1L, DENND3, RHBDD1, COPE, COX4I1, MIR3665, BCOR, NRAS, CRH, EZR, SOWAHC, ERCC4,
INTS3, COQ6, PPHLN1, AGA, PDK1, BLOC1S3, DHRS12, ADARB1, PDCD7, IGSF23, ATP6V0CP3, DNAJB14, AGBL5, RPLP1, GPALPP1, ANKRD44, LOC100289511, CD300LG, FLJ37035, MIR425, DNAJC25, POM121C, RPS27L, APPL1, MAP3K12,
LRRC56, NHLRC4, HS3ST1, CYP1B1, RRAGD, DUSP1, HABP4, AKR1B15, KAT5, SNORD78, C19orf48P, ABHD2, SLC25A17, DDX5, SNORD52, CARD6, KCNK1, ATN1, GTF2IRD1, LOC100130691, PTEN, FAM114A1, MIR449C, GAS5, CFAP46,
FBXO31, TAPBPL, PPP2R5E, ACOT8, RAD54B, ODF2L, CYP51A1, INIP, MIR22HG, SUV39H1, CPNE1, CREB3, MRTFB, POLR2A, CDK12, PTPN1, MITF, ASPM, SLC25A25, SIRPA, KIAA0825, PIK3C3, CLEC2B, RPS25, NEURL4,
ALCAM, RAD23B, RPL32P3, CHAF1B, GNAL, PPP1R9B, KIFC3, EID3, GPT2, HAS2, HEY1, SEC61G, SHC1, SLC35E3, DPM1, SMAP2, NR2F2, COMTD1, ATP5MG, ERICH6B, TMA7, VIRMA, PHF1, RPS6KA3, HDAC5,
LIG1, MACROD1, SCAI, MIR612, PTRH1, SNORA48, TIPARP, CDK11B, LCAT, BCL10, ACAD9, ELOVL7, ALDH3B1, LTN1, KLF11, MIR210HG, AIFM1, FCHSD2, MIR4513, DAB2, EPRS1, DISP1, NDFIP2, FBXL18, TMEM200C,
GPATCH2, SBDSP1, ADH5, CDHR1, REV1, CLTA, TGDS, RCAN3, SPEN-AS1, PLAG1, BLOC1S6, RCHY1, SLC10A7, ARSK, NUFIP1, RNF125, HPDL, RDH10, MFN1, HIGD1A, MGRN1, LOC148696, GSTA4, PPP4R1L, TAF5,
COX6A1, ARMCX6, ACOT4, MTFR1, ANAPC15, ASPSCR1, GATB, ERCC6L2-AS1, CCDC157, GSTO2, NEU1, COXFA4L3, LTBR, EOLA1, NPTN, AARSD1, LIN52, TWNK, ADNP2, FHIP1A, KIF1B, PREX1, MIR3613, SLC39A3, QDPR,
GRIPAP1, RFXANK, AMDHD2, ATP1B3, CYP4F12, HPS5, SSTR1, HDAC9, LIMK2, GALT, RNF182, RBAK, ABHD14B, PDXDC1, CDA, MIR1307, GALNT7, PXN, C21orf58, LOC339807, ARHGAP5-AS1, FRG1, SLC48A1, SLIRP-OT1, PCDH17,
ESCO2, SEPTIN11, MAPRE1, NAGK, IPO9, PMS2, C3, RAP1GAP, MAPK1IP1L, MAPKAP1, QRFPR, PIAS1, EID1, CLU, CORO7-PAM16, SLC16A5, ASB1, PPCDC, SCAF4, CYP20A1, DLK2, EVA1C, C2CD3, RSPO2, PRRC1,
H3C12, NCAPD2, PPP1R13L, GANAB, PPP2CA, SS18, PCDH9, CACNB3, DNAJC11, PRORP, TBXAS1, HIPK1, DNLZ, NHLRC2, CUL9, PPP3CC, EEIG2, C1orf56, PACSIN2, ABHD15, EXOSC4, PREP, SNORD36A, OGFRL1, ASB5,
EMC6, BNIP3, GRK4, SLC1A3, SPRYD3, STARD3NL, MIR4727, DGKE, DLG4, TEDC2, GADD45B, FKBP3, BTN3A3, RPS6KB2, SLC35B2, TGIF2, MGAT5B, SELENOH, FLJ13224, RPN2, MAPK6, MOB1A, LRRC8C-DT, DCAF7, ARL2,
ACER3, ABHD14A-ACY1, CYBRD1, CLDN4, SPATS2L, COL9A3, ADIRF, PTRHD1, SEL1L, LINC00261, PRR13, DLEU2, CRNDE, NOL8, TMCO4, OSTC, FLAD1, KRR1, NXF1, PSMB5, NDUFS4, RINT1, KDM4C, ACTN4, SPRED3,
DAP3, TMEM106C, ADGRE5, PLEKHG4, MARS1, SIX5, ACOT13, NT5C3A, SAFB, ASRGL1, LMF2, ID2, LSR, COQ3, OCLN, CAMK2G, RERG, ALG3, AGPAT2, CINP, GBF1, CDC42EP2, TCERG1L, FAM43A, ARHGAP10,
COL13A1, MGST2, ABHD18, NAB2, PBK, LINC00473, THBS1, CCNL1, NOTCH2NLA, NR2C1, PER1, TFDP1, MAX, PLPP6, MIR153-1, DNAJC27-AS1, BRINP1, STAP2, INO80B, H2AC17, MED23, LINC00612, CFLAR-AS1, OSBPL3, CLNS1A,
MAPK12, DCBLD1, TIGD1, SNX1, SSBP1, SNAP23, ADGRF3, GPR19, NOS2, SIRT2, MTMR12, SLC16A13, KCNH1, DBNL, ATF2, SLC16A11, CHD3, MAP4K4, GARRE1, MICOS10, EBAG9, ARHGAP26, PSPH, BRSK2, ERC2

Gene set: BRCA1
breast cancer 1, early onset. This gene encodes a nuclear phosphoprotein that plays a role in maintaining genomic stability, and it also acts as a tumor suppressor. The encoded protein combines with other tumor suppressors, DNA damage sensors, and signal transducers to form a large multi-subunit protein complex known as the BRCA1-associated genome surveillance complex (BASC). This gene product associates with RNA polymerase II, and through the C-terminal domain, also interacts with histone deacetylase complexes. This protein thus plays a role in transcription, DNA repair of double-stranded breaks, and recombination. Mutations in this gene are responsible for approximately 40% of inherited breast cancers and more than 80% of inherited breast and ovarian cancers. Alternative splicing plays a role in modulating the subcellular localization and physiological function of this gene. Many alternatively spliced transcript variants, some of which are disease-associated mutations, have been described for this gene, but the full-length natures of only some of these variants has been described. A related pseudogene, which is also located on chromosome 17, has been identified. [provided by RefSeq, May 2009] (NCBI Entrez Gene Database, 672)
Link: http://www.ncbi.nlm.nih.gov/gene/672
